# Alzheimer's disease 1

Organism: Rattus norvegicus
Source: Alliance of Genome Resources disease annotations
Evidence codes: IEA electronic annotation

An Alzheimer's disease that has material basis in mutation heterozygous mutation in the APP gene, which encodes the amyloid precursor protein, on chromosome 21q21.

Associated genes (11):
- Mapt (microtubule-associated protein tau): implicated via orthology, IEA based on MAPT (Hsa)
- Klc3 (kinesin light chain 3): implicated via orthology, IEA based on Klc (Dme)
- Klc1 (kinesin light chain 1): implicated via orthology, IEA based on Klc (Dme)
- Aplp1 (amyloid beta precursor like protein 1): implicated via orthology, IEA based on Appl (Dme)
- Plau (plasminogen activator, urokinase): implicated via orthology, IEA based on PLAU (Hsa)
- App (amyloid beta precursor protein): implicated via orthology, IEA based on APP (Hsa), Appl (Dme)
- Mpo (myeloperoxidase): implicated via orthology, IEA based on MPO (Hsa)
- Klc4 (kinesin light chain 4): implicated via orthology, IEA based on Klc (Dme)
- Klc2 (kinesin light chain 2): implicated via orthology, IEA based on Klc (Dme)
- Aplp2 (amyloid beta precursor like protein 2): implicated via orthology, IEA based on Appl (Dme)
- Bace1 (beta-secretase 1): implicated via orthology, IEA based on BACE1 (Hsa)

Identifier: DOID:0080348
Synonyms: AD1; Alzheimer's disease 1, early onset; Alzheimer's Disease Type 1; Alzheimer disease 1; Alzheimer disease type 1; early-onset familial form of Alzheimer disease
Parent terms: is a autosomal dominant disease; is a Alzheimer's disease
